GO term: nucleus localization
Species: Macaca mulatta
Database: Gene Ontology annotations
Description: Any process in which the nucleus is transported to, and/or maintained in, a specific location within the cell.
Identifier: GO:0051647
Synonyms: cell nucleus localization; establishment and maintenance of nucleus localization; localization of nucleus; nucleus localisation
Parent terms: is a organelle localization
Child terms with annotated genes: nuclear migration (23); maintenance of nucleus location (1)
Aspect: biological process
Evidence codes: IEA electronic annotation

Genes annotated directly (2):
- TLK2 (tousled like kinase 2): involved in, IEA
- CDK9 (cyclin dependent kinase 9): involved in, IEA

Further genes annotated to more specific terms (24):
- TACC3 (transforming acidic coiled-coil containing protein 3)
- PCM1 (pericentriolar material 1)
- SYNE3 (spectrin repeat containing nuclear envelope family member 3)
- KIF5C (kinesin family member 5C)
- SYNE1 (spectrin repeat containing nuclear envelope protein 1)
- DCTN2 (dynactin subunit 2)
- NHERF1 (NHERF family PDZ scaffold protein 1)
- CLMN (calmin)
- TMEM201 (transmembrane protein 201)
- TACC2 (transforming acidic coiled-coil containing protein 2)
- SIRT1 (sirtuin 1)
- LMNB2 (lamin B2)
- DYNC1H1 (dynein cytoplasmic 1 heavy chain 1)
- SUN1 (Sad1 and UNC84 domain containing 1)
- ACTR1A (actin related protein 1A)
- LMNA (lamin A/C)
- LMNB1 (lamin B1)
- KIF5B (kinesin family member 5B)
- SYNE2 (spectrin repeat containing nuclear envelope protein 2)
- HOOK3 (hook microtubule tethering protein 3)
- DCTN1 (dynactin subunit 1)
- SUN2 (Sad1 and UNC84 domain containing 2)
- ACTR1B (actin related protein 1B)
- TACC1 (transforming acidic coiled-coil containing protein 1)
